# Abnormal Urinary Bladder Morphology (MP:0000538)

Organism: Mus musculus
Source: Enrichr library KOMP2 Mouse Phenotypes 2022
Set type: genes associated with a phenotype
Resource: https://www.mousephenotype.org/

Genes (53):
- Slitrk5 (SLIT and NTRK-like family, member 5)
- Ptk6 (PTK6 protein tyrosine kinase 6)
- Rnf128 (ring finger protein 128)
- Aopep (aminopeptidase O)
- Krt72 (keratin 72)
- Atf2 (activating transcription factor 2)
- Dnase1 (deoxyribonuclease I)
- Cops7a (COP9 signalosome subunit 7A)
- Nhlh2 (nescient helix loop helix 2)
- Tnfaip8l1 (tumor necrosis factor, alpha-induced protein 8-like 1)
- Slc3a1 (solute carrier family 3, member 1)
- Papolb (poly (A) polymerase beta (testis specific))
- Rnd2 (Rho family GTPase 2)
- Afdn (afadin, adherens junction formation factor)
- Crx (cone-rod homeobox)
- Odf4 (outer dense fiber of sperm tails 4)
- Cacnb2 (calcium channel, voltage-dependent, beta 2 subunit)
- Lmod3 (leiomodin 3 (fetal))
- Bmerb1 (bMERB domain containing 1)
- Actl7b (actin-like 7b)
- Cdk12 (cyclin dependent kinase 12)
- Hcar2 (hydroxycarboxylic acid receptor 2)
- Foxo4 (forkhead box O4)
- Ubtf (upstream binding transcription factor, RNA polymerase I)
- Ephb1 (Eph receptor B1)
- Proser2 (proline and serine rich 2)
- Arih2 (ariadne RBR E3 ubiquitin protein ligase 2)
- Piezo1 (piezo-type mechanosensitive ion channel component 1)
- Clcnkb (chloride channel, voltage-sensitive Kb)
- Pdik1l (PDLIM1 interacting kinase 1 like)
- Meis3 (Meis homeobox 3)
- Tulp4 (TUB like protein 4)
- Abhd11 (abhydrolase domain containing 11)
- Cdc50b (cell division cycle 50 P4-ATPase accessory subunit B)
- Dennd2c (DENN domain containing 2C)
- Brinp3 (bone morphogenetic protein/retinoic acid inducible neural specific 3)
- Insig1 (insulin induced gene 1)
- Nos1ap (nitric oxide synthase 1 (neuronal) adaptor protein)
- Fbxo25 (F-box protein 25)
- Ipo7 (importin 7)
- Naa38 (N(alpha)-acetyltransferase 38, NatC auxiliary subunit)
- Entr1 (endosome associated trafficking regulator 1)
- Ddi2 (DNA-damage inducible protein 2)
- Caskin1 (CASK interacting protein 1)
- Pdgfd (platelet-derived growth factor, D polypeptide)
- Awat2 (acyl-CoA wax alcohol acyltransferase 2)
- Rras2 (RAS oncogene related 2)
- Aadac (arylacetamide deacetylase)
- Eif4enif1 (eukaryotic translation initiation factor 4E nuclear import factor 1)
- Lrrtm2 (leucine rich repeat transmembrane neuronal 2)
- Plod3 (procollagen-lysine, 2-oxoglutarate 5-dioxygenase 3)
- Disp3 (dispatched RND transporter family member 3)
- Ddb1 (damage specific DNA binding protein 1)
